acetic acid
Homo sapiens, DSigDB

Evidence: text mining of abstracts

Genes named with it (187):
- PAGR1: PMID 22508343, 19969026, 22824507, 22349360, 24628667, 24309714
- CROT: PMID 22715942, 20002215, 23603019, 21221694, 22803677, 24753123
- TLR4: PMID 22433852, 22433852, 25033058, 20429295, 23568555, 24001404
- UBL4A: PMID 23773488, 20191270, 20075070, 20730757, 23050242, 21933223
- MINDY3: PMID 23463245, 20501913, 20554206, 23797507, 22162851, 21488617
- PNPLA3 (patatin like domain 3, 1-acylglycerol-3-phosphate O-acyltransferase): PMID 22338072, 22338072, 24084100, 19818198, 19834313, 22791755
- CD4: PMID 22765857, 23326441, 20981318, 22321924, 21387289, 23637509
- CYGB (cytoglobin): PMID 25087633, 23702471, 21919387, 22482514, 20557086, 23306842
- PVALB: PMID 24857872, 24354463, 24968341, 21310741, 24376153, 24436007
- CDT1: PMID 22541126, 23147222, 23147222, 22472186, 22472186, 24549231
- CYLD: PMID 24267338, 20138291, 21916434, 21261455, 22944490, 20571649
- HLA-DMA: PMID 23102147, 20931129, 23987378, 24282142, 24776531, 20144494
- SREBF1: PMID 24180378, 24099771, 23583293, 22279139, 24018969, 23597233
- SH3PXD2A (SH3 and PX domains 2A): PMID 21496858, 21299573, 21562600, 22520220, 23143297, 24751375
- JUP: PMID 21744500, 22112511, 20664610, 21516457, 21039523, 19702858
- TRAPPC9: PMID 23002011, 24632634, 21742784, 24749193, 23285974, 22850374
- ALB: PMID 22215296, 20476643, 20501913, 21039711, 19878101, 23305583
- MMP2: PMID 22171591, 20007823, 21547672, 21765604, 22125268, 25020566
- LCN1: PMID 21044413, 22222555, 22560705, 22247843, 20922950, 24672865
- PLXNA3: PMID 21404436, 23500585, 24666013, 24575872, 20618951, 21698486
- ATP1B1: PMID 24984522, 23001666, 22128445, 24590893, 22827463, 23262128
- PDXP: PMID 22262492, 24872263, 21830934, 22481626, 24460341, 22275925
- ACACA: PMID 24143046, 21570270, 22294493, 20143356, 21589895, 20372032
- NR4A3: PMID 20483594, 21420141, 21628067, 20646951, 21520823, 23643953
- ITS: PMID 20141944, 22979949, 21717464, 24010628, 22806805, 24426163
- HPD: PMID 21613226, 23771034, 23941649, 24514873, 22068497, 20541400
- CSN2 (casein beta): PMID 21427004, 24528001, 20172209, 20172209, 20172209, 22247168
- TCP1: PMID 22935375, 21702369, 23995979, 19958820, 24002168, 23627148
- LEP: PMID 25049989, 21266094, 20399779, 23454160, 23246480, 25089883
- PTGDR2 (prostaglandin D2 receptor 2): PMID 22812607, 24292338, 20031403, 22082220, 20943773, 24512187
- CYP2B6: PMID 21189331, 23902861, 23941649, 24160919, 21228464, 22390216
- PHB1: PMID 22547987, 24297513, 20134235, 24997376, 24500003, 20156492
- HSD17B6: PMID 23066798, 22922011, 21306561, 22993213, 23429745, 20811802
- OPTN: PMID 19968794, 22192070, 21936847, 24117612, 23031561, 21306561
- CBX8: PMID 24555274, 24991959, 23326338, 24184988, 22878225, 22080443
- MMP9: PMID 20007823, 21765604, 22349360, 22125268, 22125268, 24859472
- REG3A (regenerating family member 3 alpha): PMID 20421943, 21586123, 20413169, 22720931, 22804826, 23384910
- PCNA (proliferating cell nuclear antigen): PMID 22936452, 20420892, 20931084, 21926324, 22495067, 22357743
- IL4: PMID 20981318, 25016264, 22435735, 22569344, 22269895, 21943174
- MMEL1: PMID 21719422, 23446293, 23347286, 21175668, 22468044, 21795426
- CXCR1: PMID 20459178, 24618745, 23020332, 20131803, 20458425, 22967112
- COX8C: PMID 22515082, 20619318, 22734833, 22344729, 21980955, 22691788
- GTF2A1L: PMID 20163093, 20138291, 21752390, 24874120, 23484861, 20713081
- LBR: PMID 24600870, 20189213, 22989648, 24708950, 22295638, 22865850
- SLC25A16: PMID 21417602, 24823614, 22463082, 22509611, 21954566, 22876760
- SELPLG: PMID 22445154, 22901477, 21787941, 25049491, 22739367, 21183049
- WDTC1: PMID 20345665, 22914992, 24801996, 22140228, 21306440, 23159802
- GPX1: PMID 22851658, 23281767, 22889088, 20050946, 22451119, 22268709
- INS: PMID 23141834, 21745627, 22169475, 20502468, 20202737, 21228312
- IGLL1: PMID 20535808, 24269969, 23871905, 20050955, 21768739, 20109290
- PGR: PMID 24222501, 20354812, 21205080, 22972694, 22701370, 19629015
- DHRS9: PMID 22321006, 22176028, 24192077, 23906793, 23662025, 23662025
- NFKB2: PMID 22545396, 21346553, 24952939, 24819954, 22475725, 23107708
- TXN: PMID 23345566, 19933429, 21764840, 22692882, 23771034, 23965393
- GGH: PMID 22086564, 20477958, 21612148, 24668956, 23811195, 20884352
- TP53: PMID 21957577, 20689178, 24101125, 24940903, 22534328, 21666912
- SLC25A20 (solute carrier family 25 member 20): PMID 20575385, 21468564, 22994005, 20970804, 20946877, 22831913
- ABCA1: PMID 21053048, 22950058, 20491656, 22306747, 21931698, 20429295
- GINS1: PMID 24059529, 23325667, 23718183, 20620055, 22065877, 23741342
- ROS1: PMID 21907312, 22476465, 22617017, 22575975, 24754008, 24089630
- ME3: PMID 23360005, 23876414, 24728201, 21784924, 22068497, 20394787
- IGFBP1: PMID 22079997, 25075864, 25075864, 19715388, 22266992, 23958318
- DHDDS: PMID 20437151, 21551286, 21723343, 21255372, 23593275, 21246628
- HBB: PMID 20100235, 21912029, 24677798, 23333685, 19765111, 20855202
- TYR: PMID 20121699, 19648336, 21942648, 21787281, 24154681, 21732721
- RNASEH2A: PMID 21246637, 21246637, 20943955, 23647419, 23647419, 21640431
- SNRPB: PMID 22349196, 24872886, 24191446, 22130075, 21700450, 23412053
- BCR: PMID 22044582, 20574868, 22619980, 23360707, 24000761, 22063545
- POMC: PMID 23015543, 23471413, 22792051, 22426024, 21187487, 21385926
- NLK: PMID 23221758, 23400350, 22617017, 20449751, 24893046, 24096428
- LNPEP (leucyl and cystinyl aminopeptidase): PMID 22036643, 20378986, 24713564, 21524537, 20236031, 23790648
- PLA2G15: PMID 21791580, 22752113, 24957627, 22718913, 21306440, 22313524
- PSMA7: PMID 24050752, 21974879, 23660013, 19874206, 21261297, 24090215
- MTR: PMID 24300820, 22677683, 23096035, 20625066, 22102008, 24080986
- SERPINF2: PMID 23892657, 21081292, 23738850, 19877294, 23454599, 22982042
- KSR1: PMID 21624484, 24268345, 23212633, 23446293, 20202021, 23222868
- ESR1: PMID 21473635, 23676638, 20164664, 21827856, 22972694, 24323397
- FLT3LG (fms related receptor tyrosine kinase 3 ligand): PMID 20208326, 23107505, 22849350, 24326763, 22016676, 24267133
- PSMA1 (proteasome 20S subunit alpha 1): PMID 21774094, 20236596, 22276847, 23937850, 24627746, 23878179
- CASP9: PMID 23708869, 24896263, 21463568, 22728359, 21654827, 20886583
- SLC16A2: PMID 22878645, 22851350, 19578859, 19578859, 19578859, 19578859
- MPO: PMID 22155433, 20708401, 20708401, 23775015, 21094990, 21976840
- RHO: PMID 23249702, 22085910, 22197749, 21296064, 23958451, 24330939
- CSH1: PMID 21723733, 23201122, 23764659, 23764659, 21872466, 21958541
- CBS: PMID 22093683, 24566828, 19666796, 23024146, 21280592, 19823938
- BBS9: PMID 23213707, 21818964, 21823473, 21837975, 21313803, 23813346
- FEZF1: PMID 21354742, 24101583, 22390215, 21332177, 22851366, 22397471
- IL1B: PMID 21208533, 20673059, 21804455, 21804455, 21392568, 20705523
- EGF: PMID 21188166, 23706036, 23252298, 23724686, 23920275, 24001404
- IGLL2P: PMID 23202566, 20569434, 22192212, 23992153, 23031615, 23661196
- ACHE: PMID 21383265, 23079674, 19862687, 21324368, 20335028, 22086403
- CASP3: PMID 23020635, 20689178, 21779571, 23583412, 21235278, 23708869
- TNF: PMID 23810669, 23999228, 22277737, 21092452, 21208533, 25016264
- AATF: PMID 23603019, 24534538, 19935404, 23106601, 23598128, 24285323
- PI3: PMID 20161977, 22337798, 22159041, 23463484, 24874120, 21465499
- REXO1L1P: PMID 21848844, 19962793, 23517286, 21818608, 20503470, 24020099
- NDUFA5: PMID 24677798, 23428201, 22101052, 22922011, 23127832, 23867095
- PR@: PMID 21369608, 21738569, 24130875, 24677587, 23471413, 22909351
- ATP8A2: PMID 20156676, 21141114, 21229184, 21438710, 21316372, 20506321
- PPARG (peroxisome proliferator activated receptor gamma): PMID 21296064, 23484048, 21401950, 20154153, 20154153, 20221904
- IRF6: PMID 23729477, 23068273, 24774964, 24632016, 23691050, 24324266
- DECR1: PMID 24500003, 20036445, 22558466, 22575975, 24269998, 20541622
- NUCB2: PMID 24496835, 23801843, 23801843, 24952476, 24507768, 21926324
- ACKR5 (atypical chemokine receptor 5): PMID 23454160, 24734078, 21121258, 21420242, 22459244, 22459244
- ASPA: PMID 22850825, 21598311, 20464498, 24632142, 21625469, 21474353
- ISYNA1: PMID 23123628, 21616617, 22821446, 23107708, 24079249, 22470240
- NRG1: PMID 21328366, 23345566, 21547924, 23825340, 24778340, 22459850
- HSPD1: PMID 23793857, 20081020, 20662249, 20662249, 21193815, 21358765
- F3: PMID 21410211, 20087867, 22243362, 23118772, 22406350, 20537251
- DSC2: PMID 22960868, 20690651, 21647253, 22524059, 24507287, 23285674
- LGALS13: PMID 24508430, 20882410, 22459847, 23625257, 24192077, 23064350
- GCK: PMID 21225311, 23937453, 22258374, 23026120, 25097577, 22733160
- RRBP1 (ribosome binding protein 1): PMID 23550716, 23268840, 23718743, 24034366, 24128333, 24077833
- DLD: PMID 21062922, 23395759, 20144215, 24863138, 23920275, 23920275
- SEMA6A: PMID 24460365, 22808356, 24175783, 24229719, 24627746, 22222723
- EPHB2: PMID 22364340, 22204965, 20677645, 20194776, 22306747, 22997197
- HMOX1: PMID 22171591, 22171591, 24632998, 21441618, 21441618, 23010891
- MALAT1 (metastasis associated lung adenocarcinoma transcript 1): PMID 22828791, 20143356, 22806725, 21318390, 21851069, 24783803
- SMUG1: PMID 22172394, 21688383, 21062922, 22339451, 21565200, 23618081
- KRT6B: PMID 20801447, 24599563, 21709956, 24016474, 24773513, 23208754
- CDH2: PMID 22401910, 22323718, 22865842, 21479359, 21479359, 22569286
- CBL: PMID 24180378, 23227791, 22354556, 24668956, 23910553, 20717101
- ZNF160: PMID 20002180, 20221539, 24997906, 21060736, 23775271, 21104132
- AKR1B1: PMID 25036846, 22155126, 21367494, 21367494, 24846743, 22053049
- LYZ (lysozyme): PMID 21940222, 20344950, 24796316, 24491746, 21155526, 24274499
- NONO: PMID 19711069, 20036615, 21602766, 21734408, 21045199, 21456056
- EGFR: PMID 23706036, 24626396, 21899660, 20677645, 21596018, 20224651
- MTOR: PMID 24996355, 24493881, 20233106, 21720001, 20059914, 21896713
- AGT: PMID 23217570, 23665491, 23665491, 24063296, 21274664, 22365964
- PC: PMID 23560609, 24117599, 22018023, 23876411, 21820830, 20601068
- HTR4: PMID 20979388, 24667547, 24667547, 22800924, 24154699, 24154699
- HEBP1: PMID 21721157, 21787730, 23010891, 23010891, 22350949, 23825090
- ALDH1B1: PMID 25036846, 22155126, 23692528, 21895715, 22703173, 23985073
- ACO1: PMID 20553557, 24194525, 20929953, 21984793, 21802049, 24413603
- PGP: PMID 23347286, 19932196, 23749248, 23526192, 22923697, 23912208
- GCG: PMID 22720653, 23512798, 24325907, 23796565, 19818198, 19818198
- SPRR2A: PMID 20981740, 23574180, 21644573, 22488743, 19690984, 24299978
- PTGS1: PMID 21360824, 20202839, 20447827, 23107708, 23357629, 23859260
- TAS2R62P: PMID 22029966, 23202440, 23961206, 24758421, 22605340, 22939284
- HTT: PMID 22280959, 21226885, 21092452, 21129446, 22832600, 20403608
- DDR2: PMID 24267639, 23706036, 21637940, 21195560, 21219616, 21238450
- FFAR2: PMID 20837008, 24315753, 20399779, 25089883, 25089883, 22072352
- PLAT: PMID 24584864, 21245749, 22183902, 20094874, 20673059, 23566359
- CYTL1 (cytokine like 1): PMID 22702243, 21827856, 23748377, 24508430, 22459847, 23625257
- PRDX2 (peroxiredoxin 2): PMID 24831803, 24691985, 20979388, 24361669, 24361669, 25058581
- BCL2: PMID 21957577, 20388790, 23569726, 23708869, 24940903, 23103613
- CYCS: PMID 22780199, 24956853, 23072389, 20345665, 21155526, 21907312
- ACIN1: PMID 20638214, 24647100, 20572265, 21461614, 20433071, 22177234
- GNE: PMID 20460762, 21959183, 19837149, 24013883, 21971207, 22712758
- PHETA1: PMID 24991755, 20936352, 20858042, 21041068, 22271615, 22754314
- NANS: PMID 23422009, 22490145, 23552774, 22085650, 22981566, 21524538
- EMCN: PMID 20486931, 20309892, 24215912, 24215912, 21466267, 23848303
- IL10: PMID 23031561, 23828594, 23104071, 24281405, 23046370, 20354351
- VTRNA1-1: PMID 20237234, 21132125, 19864303, 22999996, 20955360, 22613014
- DNER: PMID 20925321, 21461702, 23369540, 23921181, 24481057, 24409466
- ACLY: PMID 20189949, 24566752, 23473032, 19962447, 21342605, 20495057
- PDC: PMID 21742784, 22024451, 22003020, 22125499, 21126006, 22319437
- APRT: PMID 20421943, 22927778, 23771034, 21306440, 21939670, 23012691
- ACSL1 (acyl-CoA synthetase long chain family member 1): PMID 24606900, 23313852, 21666077, 21666077, 22694860, 22694860
- BRD2 (bromodomain containing 2): PMID 22192396, 21188166, 23160033, 21113201, 22823904, 24823794
- RNASE1: PMID 21771635, 21805524, 23991940, 20471398, 20085318, 20970804
- MAPK3: PMID 23012487, 22204965, 21708260, 20600314, 21596018, 23103613
- F9: PMID 21936841, 23587316, 20042444, 22218336, 20649759, 22148721
- PCK2: PMID 22024451, 19767200, 19767200, 20440535, 25007579, 21381310
- CYREN (cell cycle regulator of NHEJ): PMID 21625687, 22520686, 20497088, 24178890, 21396849, 23738541
- KNG1: PMID 23217570, 21440596, 20955360, 23960770, 23202905, 21476210
- IL6: PMID 21839643, 22504042, 21235742, 21235742, 24929766, 23245375
- SLC7A1: PMID 23878976, 23448147, 22447602, 21655270, 20492258, 22878741
- CYP2C8: PMID 22228769, 23376044, 23376044, 22936816, 22936816, 22878119
- TYRP1: PMID 21841006, 24713564, 22498929, 22985591, 21720012, 21903934
- SMOX: PMID 23732004, 23477409, 23379952, 24210547, 22677086, 22297158
- EDN1: PMID 22357920, 22357920, 22918043, 22918043, 22365964, 22365964
- LDHA: PMID 22511351, 21438710, 21315370, 21369732, 23360005, 23428201
- KRT12: PMID 19861135, 22115732, 22009573, 20686267, 20730533, 22294432
- PALS2: PMID 22250738, 20936352, 22137909, 22007198, 20943955, 22241859
- TAOK1: PMID 24952939, 23352506, 22569344, 23233245, 21915187, 22924711
- USO1: PMID 20541933, 24865327, 22771589, 23987386, 24289981, 23248422
- SOD1: PMID 24066593, 20655193, 23717969, 22994005, 23281478, 22991570
- VEGFA: PMID 20514308, 23212665, 23454160, 23410184, 22548401, 22548401
- TBX1: PMID 21688818, 21742318, 21075360, 21718972, 20690651, 21647253
- GLUD1: PMID 23897711, 19766585, 21242068, 24035043, 20453146, 20191270
- ACE: PMID 24914275, 23442595, 21782455, 24401400, 21223633, 24814004
- IGLL3P: PMID 24532215, 20050955, 22340885, 21787941, 24368273, 23642638
- PRSS3: PMID 21146638, 21221694, 19172234, 22063545, 21263166, 23517305
- AURKB: PMID 22616989, 20955010, 20977894, 23786256, 20649759, 20056911
- SPAG17: PMID 23959333, 24564771, 23468717, 24992102, 23723791, 24649926
- CFB: PMID 24069259, 23759740, 24348469, 24972094, 23379161, 24759522
